Kallikrein hypertension
Homo sapiens, Enrichr library Rare Diseases AutoRIF Gene Lists

Set type: genes associated with a disease
Resource: https://amp.pharm.mssm.edu/geneshot/

Genes (159):
ACE, ACE2, ACR, ADM, ADRA2A, ADRB1, ADRB2, AFP, AGT, AGTR2, AHR, AIRE, AKR1C3, AKT1, ALB, AMN, ANG, APC, APOB, APOE, APOL1, ARC, AVP, BAX, BCL2L1,
BCR, BDKRB2, BID, BLM, BOC, BOLL, C1R, C1S, C3, CA1, CA2, CAD, CASP3, CAST, CD14, CD81, CD9, CDKN1A, CDKN1B, CEACAM5, CHGA, CHGB, CMA1, CORIN, CRH,
CRHBP, CRP, CTSK, CYP11B1, CYP11B2, CYP17A1, DAO, DBH, DBP, DCX, EGF, EGFR, ENDOU, F11, F12, F2, FER, FH, FOS, GAL, GAN, GP2, GRK4, GSK3B, HAP1,
HBA1, HDAC2, HDAC4, HK1, HOXB7, HP, ICAM1, IL6, INSR, KCTD11, KIN, KLK1, KLK10, KLK12, KLK3, KLK7, KLK8, KLK9, KLKB1, KY, LAT, LIMK2, LOX, LPL, MAL,
MARCO, MBP, MEN1, MIP, MMP3, MMP9, MSC, MTOR, NBN, NEDD4, NEDD4L, NF1, NOS3, NOTO, NTS, PAH, PBK, PCNA, PDF, PDGFB, PGD, PGF, PIP, PKD2, POLE,
POMC, PRCP, PRL, PTGS1, PTGS2, PVR, RAN, REN, RHOA, ROCK1, S100A6, SHBG, SMS, SP1, SPP1, SRC, SRI, SRM, STRADA, TERT, TG, TGFB1, TLE5, TNF, TPO,
TPR, TRH, TTPA, TYR, UBC, VEGFA, WNK1, WNT10B, ZG16B
